GO term: K63-linked polyubiquitin modification-dependent protein binding
Species: Mus musculus
Database: Gene Ontology annotations
Description: Binding to a protein upon poly-ubiquitination formed by linkages between lysine residues at position 63 in the target protein.
Identifier: GO:0070530
Parent terms: is a polyubiquitin modification-dependent protein binding
Aspect: molecular function
Evidence codes: IBA biological aspect of ancestor; IDA direct assay; IEA electronic annotation; ISO sequence orthology; ISS sequence or structural similarity; NAS non-traceable author statement

Genes annotated directly (13):
- Faap20 (Fanconi anemia core complex associated protein 20): enables, ISS; IBA; ISO
- Ikbkg (inhibitor of kappaB kinase gamma): enables, IDA PMID:17702576; IEA; IBA; ISO
- Nploc4 (NPL4 homolog, ubiquitin recognition factor): contributes to, ISO; IEA
- Optn (optineurin): enables, IDA PMID:17702576; IEA; IBA
- Otud7b (OTU domain containing 7B): enables, IDA PMID:18281465; IBA
- Parp10 (poly (ADP-ribose) polymerase family, member 10): enables, IEA; ISO
- Rnf168 (ring finger protein 168): enables, ISS; ISO
- Rnf31 (ring finger protein 31): enables, IBA
- Sqstm1 (sequestosome 1): enables, IDA PMID:16252010; IBA; IEA; ISO
- Tab2 (TGF-beta activated kinase 1/MAP3K7 binding protein 2): enables, ISS; IBA; IEA; ISO
- Tnip2 (TNFAIP3 interacting protein 2): enables, IEA
- Uimc1 (ubiquitin interaction motif containing 1): enables, IEA; ISS; ISO
- Zranb1 (zinc finger, RAN-binding domain containing 1): enables, IBA; IEA; ISO

Genes annotated directly: enables, ISS; IEA; ISO (10):
Prpf8, Ascc2, Sprtn, Wdr81, Tab3, Zranb3, Mindy2, Atrip, Rnf169, Zbtb1

Complexes and other annotated entities (1):
- BRCA1-A complex: enables, NAS PMID:20656689
